GO term: regulatory T cell differentiation
Species: Homo sapiens
Database: Gene Ontology annotations
Description: The process in which a relatively unspecialized T cell acquires specialized features of a regulatory T cell. Regulatory T cells control or suppress immune responses through a variety of mechanisms and subsets include the CD4+CD25+ cell type as well as certain CD8+ cell types.
Identifier: GO:0045066
Synonyms: regulatory T lymphocyte differentiation; regulatory T-cell differentiation; regulatory T-lymphocyte differentiation; suppressor T cell differentiation; suppressor T lymphocyte differentiation; suppressor T-cell differentiation
Parent terms: is a T cell differentiation
Child terms with annotated genes: CD4-positive, CD25-positive, alpha-beta regulatory T cell differentiation (2)
Aspect: biological process
Evidence codes: IDA direct assay; IEA electronic annotation; ISS sequence or structural similarity

Genes annotated directly (8):
- CD28 (CD28 molecule): involved in, IDA PMID:18641304
- FOXP3 (forkhead box P3): involved in, IDA PMID:32644293; ISS; IEA
- PRDM16 (PR/SET domain 16): involved in, ISS
- RORC (RAR related orphan receptor C): involved in, ISS
- TGFB1 (transforming growth factor beta 1): involved in, IDA PMID:32644293
- USP44 (ubiquitin specific peptidase 44): involved in, IDA PMID:32644293
- ZBTB16 (zinc finger and BTB domain containing 16): involved in, ISS (part of tolerance induction in gut-associated lymphoid tissue)
- ZBTB46 (zinc finger and BTB domain containing 46): involved in, ISS; IEA

Further genes annotated to more specific terms (1):
TOX
